Organism: Homo sapiens
Source: miEAA, NPInter precursor

microRNAs (2):
hsa-mir-3176, hsa-mir-320a

microRNA set: PPIL1
